Organism: Homo sapiens
Source: GenCC gene-disease validity submissions

Genes (1):
- SCN8A (sodium voltage-gated channel alpha subunit 8): definitive (autosomal dominant, Ambry Genetics); strong (autosomal dominant, Labcorp Genetics (formerly Invitae)) PMID:25239001; limited (autosomal recessive, PanelApp Australia) PMID:31625145; definitive (autosomal dominant, G2P) PMID:16236810 PMID:22365152

Disease: developmental and epileptic encephalopathy, 13
Identifier: MONDO:0013801
